Organism: Rattus norvegicus
Source: Gene Ontology annotations
Aspect: biological process
Evidence codes: ISO sequence orthology

Genes annotated directly (1):
- Slc11a2 (solute carrier family 11 member 2): involved in, ISO

GO term: lead ion transport
The directed movement of lead (Pb) ions into, out of or within a cell, or between cells, by means of some agent such as a transporter or pore.
Identifier: GO:0015692
Parent terms: is a metal ion transport
